GO term: lipopolysaccharide immune receptor activity
Species: Macaca mulatta
Database: Gene Ontology annotations
Description: Combining with a lipopolysaccharide and transmitting the signal across the cell membrane to initiate an innate immune response. Lipopolysaccharides (LPS) are major components of the outer membrane of Gram-negative bacteria, making them prime targets for recognition by the immune system.
Identifier: GO:0001875
Synonyms: LPS receptor activity
Parent terms: is a pattern recognition receptor activity
Aspect: molecular function
Evidence codes: IBA biological aspect of ancestor; IEA electronic annotation

Genes annotated directly (5):
- LY96 (lymphocyte antigen 96): enables, IBA; IEA
- TLR1 (toll like receptor 1): contributes to, IEA
- TLR2 (toll like receptor 2): contributes to, IEA
- TLR4 (toll like receptor 4): enables, IBA; IEA
- TLR6 (toll like receptor 6): contributes to, IEA

Genes annotated directly: enables, IEA (4):
CD14, CD180, PTAFR, SCARB1
